Organism: Homo sapiens
Source: Probes & Drugs

Targets (21):
- ADORA3 (adenosine A3 receptor): cellular pActivity 6.13
- RPS6KA6 (ribosomal protein S6 kinase A6): inhibitor
- GAK (cyclin G associated kinase): inhibitor; biochemical pActivity 5.84
- ADORA2B (adenosine A2b receptor): cellular pActivity 6.55
- CSNK1A1 (casein kinase 1 alpha 1): inhibitor; biochemical pActivity 5.95
- PRKCQ (protein kinase C theta): inhibitor; biochemical pActivity 5.93
- RAF1 (Raf-1 proto-oncogene, serine/threonine kinase): biochemical pActivity 5.24
- MAPK10 (mitogen-activated protein kinase 10): inhibitor; biochemical pActivity 5.95
- GSK3B (glycogen synthase kinase 3 beta): biochemical pActivity 5.66
- ADORA1 (adenosine A1 receptor): cellular pActivity 5.22
- MAPKAPK2 (MAPK activated protein kinase 2): inhibitor; biochemical pActivity 6.35
- MAPK14 (mitogen-activated protein kinase 14): inhibitor; biochemical pActivity 6.15
- MAPK9 (mitogen-activated protein kinase 9): inhibitor; biochemical pActivity 5.85
- ACVR1B (activin A receptor type 1B): inhibitor; biochemical pActivity 5.91
- CSNK1D (casein kinase 1 delta): inhibitor; biochemical pActivity 6.63
- PKN3 (protein kinase N3): inhibitor; biochemical pActivity 5.89
- EGFR (epidermal growth factor receptor): biochemical pActivity 5.2
- CIT (citron rho-interacting serine/threonine kinase): inhibitor; biochemical pActivity 5.91
- CSNK1E (casein kinase 1 epsilon): inhibitor; biochemical pActivity 6.19
- ADORA2A (adenosine A2a receptor): cellular pActivity 5.05
- NLK (nemo like kinase): inhibitor

Compound: GW434756X
